abnormality of blood and blood-forming tissues
Homo sapiens, Harmonizome dataset HPO Gene-Disease Associations

An abnormality of the hematopoietic system. (Human Phenotype Ontology, HP_0001871)

Link: http://compbio.charite.de/hpoweb/showterm?id=HP:0001871
Set type: phenotype
Association: gene-phenotype associations by mapping disease genes to disease phenotypes
Measurement: association by data aggregation

Genes (792):
A2ML1, AAGAB, AASS, ABCA1, ABCB7, ABCC2, ABCC6, ABCC9, ABCD4, ABCG5, ABCG8, ABHD5, ABL1, ACAD8, ACAD9, ACP2, ACP5, ACSL4, ACTC1, ACTN1, ACTN2, ACVR1, ACVRL1, ADA, ADA2,
ADAM17, ADAMTS13, ADAMTS2, ADAR, AFF1, AGA, AGGF1, AGK, AICDA, AIP, AIRE, AK1, AK2, AKR1D1, AKT1, ALAD, ALAS2, ALDOA, ALDOB, ALG6, ALPL, AMACR, AMMECR1, AMN, ANK1,
ANKRD11, ANKRD26, ANO6, AP3B1, APC, APOA1, APOB, APOE, APP, ARHGAP26, ARHGAP31, ARHGEF12, ARMC5, ARVCF, ASXL1, ATM, ATOH7, ATP7A, ATP7B, ATR, ATRX, B2M, B4GALT1, BAG3, BAX,
BCL11A, BCL2, BCL3, BCL6, BCR, BCS1L, BEST1, BIRC3, BLM, BLNK, BLOC1S3, BMPR1A, BMPR2, BMS1, BPGM, BRAF, BRCA2, BRIP1, BTK, BUB1, BUB1B, BUB3, C1GALT1C1, C2, C4A,
CA2, CALR, CAPN3, CAPN5, CARD11, CARD9, CASP10, CASP8, CASR, CAVIN1, CBFB, CBL, CBLIF, CBS, CCBE1, CCND1, CD151, CD19, CD247, CD27, CD36, CD3D, CD3E, CD3G, CD40,
CD40LG, CD59, CD79A, CD79B, CD81, CD8A, CDAN1, CDIN1, CDSN, CEBPA, CEBPE, CEP57, CES1, CFTR, CHD7, CHEK2, CHST14, CIITA, CISD2, CLCN7, CLDN1, CLN3, CNBP, COA5, COG6,
COL14A1, COL1A1, COL1A2, COL3A1, COL4A1, COL4A2, COL4A5, COL5A1, COL5A2, COL7A1, COMT, COQ2, CORO1A, COX10, COX14, COX20, COX4I2, COX6B1, CP, CPOX, CPT2, CR2, CRYAB, CSF2RA, CSF3R,
CSRP3, CST3, CTC1, CTLA4, CTNNB1, CTSK, CUBN, CXCR4, CYB5A, CYB5R3, CYBA, CYBB, CYCS, CYP2A6, CYP2C9, CYP4F22, CYP4V2, CYP7B1, DCLRE1C, DCTN4, DES, DGKE, DGUOK, DHFR, DKC1,
DMD, DNAJC19, DNASE1L3, DNM2, DNMT3B, DOCK6, DOCK8, DOLK, DPAGT1, DPM1, DSG2, DST, DTNBP1, EGLN1, EIF2AK3, ELANE, ENG, EOGT, EPAS1, EPB41, EPB42, EPCAM, EPG5, EPOR, ERCC2,
ERCC3, ERCC4, ERCC6L2, ERMAP, ESCO2, ETHE1, ETV6, EVC, EVC2, EWSR1, F10, F11, F12, F13A1, F13B, F2, F5, F7, F8, F9, FAH, FAM111A, FANCA, FANCB, FANCC,
FANCD2, FANCE, FANCF, FANCG, FANCI, FANCL, FANCM, FARS2, FAS, FASLG, FASTKD2, FAT4, FBXL4, FCGR2C, FECH, FERMT1, FERMT3, FGA, FGB, FGG, FH, FHL2, FIG4, FKBP14, FKTN,
FLNA, FLT3, FMO3, FN1, FOXP1, FOXP3, FTCD, FUCA1, FUT1, FZD4, G6PC1, G6PC3, G6PD, GALC, GALT, GATA1, GATA2, GATAD1, GBA1, GCDH, GCLC, GCNT2, GDF2, GFI1, GFI1B,
GGCX, GLA, GLB1, GLRX5, GMPS, GNAQ, GNAS, GP1BA, GP1BB, GP6, GP9, GPI, GPX1, GREM1, GSR, GSS, GTF2H5, HAX1, HBA1, HBA2, HBB, HBD, HBG1, HBG2, HBZ,
HIRA, HK1, HLA-B, HLA-DPB1, HLA-DRB1, HLCS, HMOX1, HOXA11, HPGD, HPRT1, HPS1, HPS3, HPS4, HPS5, HPS6, HRG, HSD3B7, ICOS, IDH1, IDH2, IFIH1, IFNGR1, IFT140, IGHM, IGHV4-34,
IGLL1, IKBKB, IKBKG, IL10, IL10RA, IL12B, IL12RB2, IL21, IL23R, IL2RA, IL2RG, IL3RA, IL7R, IRAK4, IRF4, IRX5, ISCU, ITGA2, ITGA2B, ITGB2, ITGB3, ITGB4, ITK, IVD, JAGN1,
JAK2, JAK3, KAT6B, KCNE5, KCNJ1, KCNQ1, KIF11, KIF1B, KIT, KLF1, KLHDC8B, KLKB1, KLLN, KMT2A, KMT2D, KRAS, KRIT1, KRT1, KRT14, KRT5, KRT9, LAMA4, LAMTOR2, LBR, LCAT,
LCRB, LDB3, LIG4, LIPA, LMAN1, LMBRD1, LMNB2, LPIN2, LPP, LRBA, LRP5, LRRC8A, LRRFIP2, LYL1, LYRM7, LYST, MAGT1, MALT1, MAN2B1, MAP2K2, MASTL, MCFD2, MCM4, MDM2, MEFV,
MGAT2, MLF1, MLH1, MLH3, MLLT1, MLLT10, MLLT3, MLX, MMAA, MMAB, MMACHC, MMADHC, MMP1, MMUT, MOGS, MPI, MPL, MPO, MS4A1, MSH2, MSH6, MT-CO1, MT-CO2, MT-CO3, MT-ND1,
MT-ND4, MT-ND5, MT-ND6, MT-TF, MT-TH, MT-TL1, MT-TQ, MT-TS1, MT-TS2, MT-TW, MTAP, MTR, MTRR, MTTP, MUC1, MVK, MYB, MYBPC3, MYC, MYD88, MYH6, MYH7, MYH9, MYPN, NBEAL2,
NBN, NCF1, NCF2, NCF4, NEU1, NEXN, NF1, NFIX, NFKB2, NHEJ1, NHP2, NIPBL, NLRP3, NME1, NOD2, NOP10, NOTCH1, NOTCH3, NPC1, NPC2, NPHP1, NPHP4, NPM1, NRAS, NSD1,
NSD3, NSUN2, NT5C3A, NUP214, OCLN, OCRL, P2RY12, PALB2, PANK2, PBX1, PCCA, PCCB, PCNT, PDCD10, PDE11A, PDGFB, PDGFRA, PDGFRB, PEPD, PET100, PEX1, PEX10, PEX11B, PEX12, PEX13,
PEX14, PEX16, PEX19, PEX2, PEX26, PEX3, PEX5, PEX6, PFKM, PGD, PGK1, PGM1, PGM3, PHGDH, PICALM, PIEZO1, PIGL, PIGM, PIGT, PIK3CA, PIK3CD, PIK3R1, PKLR, PLAT, PLAU,
PLCG2, PLEC, PLN, PLOD1, PLOD3, PMM2, PMS1, PMS2, PNP, PNPO, POLA1, PRDM16, PRDM5, PRF1, PRKACA, PRKAR1A, PRKCD, PRKCSH, PRLR, PROC, PROS1, PRSS1, PRTN3, PSAP, PSEN1,
PSEN2, PSG1, PSMB8, PSTPIP1, PTEN, PTH1R, PTPN11, PTPN22, PTPRC, PUS1, RAB27A, RAB40AL, RAC2, RAD51C, RAD54B, RAD54L, RAF1, RAG1, RAG2, RARA, RASA1, RASGRP2, RB1, RBM20, RBM8A,
RBPJ, RECQL4, REN, RET, RFT1, RFX5, RFXANK, RFXAP, RHAG, RHBDF2, RIN2, RIT1, RMRP, RNASEH2A, RNASEH2C, RNF168, RPL11, RPL15, RPL26, RPL35A, RPL5, RPS10, RPS14, RPS17, RPS19,
RPS24, RPS26, RPS29, RPS7, RPSA, RTEL1, RUNX1, RYR1, SALL4, SAR1B, SARS2, SBDS, SC5D, SCARB2, SCN5A, SCN9A, SDHA, SDHB, SDHC, SDHD, SEC23B, SEC63, SEMA3E, SERPINC1, SERPIND1,
SERPINE1, SERPINF2, SETX, SF3B1, SFTPA2, SFXN4, SGCD, SH2B3, SH2D1A, SH3GL1, SKIC3, SLC11A2, SLC17A5, SLC19A2, SLC20A2, SLC25A38, SLC2A1, SLC2A10, SLC30A10, SLC35A1, SLC35C1, SLC37A4, SLC39A13, SLC39A4, SLC46A1,
SLC4A1, SLC4A4, SLC7A7, SLCO2A1, SLX4, SMAD3, SMAD4, SMARCAL1, SMPD1, SNAP29, SNX10, SOS1, SP110, SPINK1, SPINK5, SPTA1, SPTB, SRD5A3, SRP72, STAT3, STAT4, STEAP3, STIM1, STING1, STK11,
STK4, STOM, STS, STT3B, STX11, STX1A, STXBP2, TACO1, TAFAZZIN, TAL1, TBCE, TBX1, TBXAS1, TCAP, TCF3, TCIRG1, TCL1A, TCN2, TEK, TERC, TERT, TET2, TF, TGFB1, TGFB2,
TGFBR1, TGFBR2, THBD, THPO, TINF2, TLR4, TLX1, TMEM165, TMEM67, TMPO, TMPRSS6, TNFRSF11A, TNFRSF13B, TNFRSF13C, TNFRSF1A, TNFSF11, TNFSF12, TNNC1, TNNI3, TNNT2, TNXB, TP53, TP63, TPI1, TPM1,
TPMT, TREM2, TREX1, TRMU, TSC1, TSC2, TTN, TXNRD2, TYK2, TYROBP, UBR1, UFD1, UMPS, UNC119, UNC13D, UNG, UROD, UROS, USB1, VCL, VHL, VIPAS39, VKORC1, VPS13A, VPS13B,
VPS33B, VPS45, VWF, WAS, WDR19, WFS1, WIPF1, WRAP53, WT1, XGR, XIAP, XK, YARS2, ZAP70, ZBTB20, ZBTB24, ZNF469
